G77582RK
Homo sapiens, Enrichr library GlyGen Glycosylated Proteins 2022

Set type: proteins carrying a glycan
Resource: https://www.glygen.org/

Genes (47):
- PSAP (prosaposin)
- TNC (tenascin C)
- CALU (calumenin)
- LAMP2 (lysosome associated membrane protein 2)
- QSOX1 (quiescin sulfhydryl oxidase 1)
- COL12A1 (collagen type XII alpha 1 chain)
- GGT1 (gamma-glutamyltransferase 1)
- VASN (vasorin)
- SERPINA3 (serpin family A member 3)
- PTPRC (protein tyrosine phosphatase receptor type C)
- AZGP1 (alpha-2-glycoprotein 1, zinc-binding)
- CD276 (CD276 molecule)
- EPO (erythropoietin)
- SORT1 (sortilin 1)
- PLXNB2 (plexin B2)
- PTPRK (protein tyrosine phosphatase receptor type K)
- LAMC1 (laminin subunit gamma 1)
- FMOD (fibromodulin)
- CLU (clusterin)
- LTF (lactotransferrin)
- TMEM87A (transmembrane protein 87A)
- SSR1 (signal sequence receptor subunit 1)
- GGTLC2 (gamma-glutamyltransferase light chain 2)
- IGF2R (insulin like growth factor 2 receptor)
- BGN (biglycan)
- LPL (lipoprotein lipase)
- SLC3A2 (solute carrier family 3 member 2)
- CHRDL2 (chordin like 2)
- PTGFRN (prostaglandin F2 receptor inhibitor)
- CLCA2 (chloride channel accessory 2)
- CD44 (CD44 molecule (IN blood group))
- INSR (insulin receptor)
- SCGB2A2 (secretoglobin family 2A member 2)
- SCARB2 (scavenger receptor class B member 2)
- PRELP (proline and arginine rich end leucine rich repeat protein)
- ORM2 (orosomucoid 2)
- PTK7 (protein tyrosine kinase 7 (inactive))
- ICAM3 (intercellular adhesion molecule 3)
- LAMP1 (lysosome associated membrane protein 1)
- LNPEP (leucyl and cystinyl aminopeptidase)
- GGTLC1 (gamma-glutamyltransferase light chain 1)
- BPNT2 (3'(2'), 5'-bisphosphate nucleotidase 2)
- VWF (von Willebrand factor)
- DSG2 (desmoglein 2)
- ENTPD2 (ectonucleoside triphosphate diphosphohydrolase 2)
- ENPP1 (ectonucleotide pyrophosphatase/phosphodiesterase 1)
- CSN1S1 (casein alpha s1)
